Golgi vesicle budding
Canis lupus familiaris, Gene Ontology annotations

The evagination of the Golgi membrane, resulting in formation of a vesicle.

Identifier: GO:0048194
Synonyms: Golgi-derived vesicle budding
Parent terms: is a vesicle budding from membrane; part of Golgi vesicle transport
Child terms with annotated genes: Golgi transport vesicle coating (5)
Aspect: biological process
Evidence codes: IBA biological aspect of ancestor; IEA electronic annotation

Genes annotated directly (3):
- A0A8I3MNU4: involved in, IEA
- GOLPH3 (golgi phosphoprotein 3): involved in, IBA; IEA
- GOLPH3L (golgi phosphoprotein 3 like): involved in, IBA; IEA

Further genes annotated to more specific terms (5):
- ARFGAP2 (ADP ribosylation factor GTPase activating protein 2)
- ARFGAP3 (ADP ribosylation factor GTPase activating protein 3)
- GBF1 (golgi brefeldin A resistant guanine nucleotide exchange factor 1)
- LOC474642 (transmembrane emp24 domain-containing protein 9-like)
- TMED9 (transmembrane p24 trafficking protein 9)
